Organism: Danio rerio
Source: Alliance of Genome Resources disease annotations
Evidence codes: IEA electronic annotation

Associated genes (1):
- cdon (cell adhesion associated, oncogene regulated): implicated via orthology, IEA based on CDON (Hsa), Cdon (Mmu)

Disease: holoprosencephaly 11
A holoprosencephaly that has material basis in heterozygous mutation in the CDON gene on chromosome 11q24.
Identifier: DOID:0110877
Synonyms: CDON-RELATED CONDITION; HPE11
Parent terms: is a autosomal dominant disease; is a holoprosencephaly
